microRNA set: positive regulation of autophagosome assembly (GO:2000786)
Species: Mus musculus
Database: miEAA, GO Annotations indirect mature

microRNAs (52):
mmu-let-7b-5p, mmu-miR-124-3p, mmu-miR-129-1-3p, mmu-miR-129-2-3p, mmu-miR-142a-5p, mmu-miR-149-5p, mmu-miR-151-5p, mmu-miR-15a-5p, mmu-miR-17-5p, mmu-miR-181a-5p, mmu-miR-1896, mmu-miR-1927, mmu-miR-1933-3p, mmu-miR-19b-3p, mmu-miR-202-5p, mmu-miR-21a-5p, mmu-miR-24-3p, mmu-miR-26a-5p, mmu-miR-290a-5p, mmu-miR-292a-5p, mmu-miR-297a-5p, mmu-miR-3058-5p, mmu-miR-3064-3p, mmu-miR-3064-5p, mmu-miR-3066-5p,
mmu-miR-3085-3p, mmu-miR-3087-3p, mmu-miR-30e-5p, mmu-miR-3110-5p, mmu-miR-324-3p, mmu-miR-338-3p, mmu-miR-344f-3p, mmu-miR-3470a, mmu-miR-3473c, mmu-miR-34b-5p, mmu-miR-381-3p, mmu-miR-384-3p, mmu-miR-425-5p, mmu-miR-434-3p, mmu-miR-453, mmu-miR-467f, mmu-miR-505-5p, mmu-miR-5125, mmu-miR-539-3p, mmu-miR-590-3p, mmu-miR-590-5p, mmu-miR-665-3p, mmu-miR-669m-3p, mmu-miR-693-5p, mmu-miR-758-3p,
mmu-miR-7a-5p, mmu-miR-7b-5p
